# RIPK3 (receptor interacting serine/threonine kinase 3)

Organism: Homo sapiens
Source: KEA3, Cheng.PPI library
Content: binding partners compiled by Cheng and colleagues

Interacting proteins (95):
EEF1D, GNAI3, TPM1, MPRIP, CAD, PPP1CB, CORO1C, MYO1C, IQGAP1, DNAJA1, FLNA, MYO1B, MYO6, PYGL, LIMA1, UBB, TRAF2, MYH10, CCT7, CLTC, RPL23, SPECC1L, MYL6B, BIRC3, PRKDC,
TPM3, RUVBL2, AIF1L, TUBB4A, DDX3X, HSPA8, RIPK1, RFX6, HSPA1L, HADHA, EPRS1, CTNND1, EEF1A2, SPTAN1, DBN1, SCIN, HNRNPH1, DAPK1, PPP1R9B, CCT2, PRDX1, STIP1, CAPZA1, DDX5, CALM1,
TUBB, MYO1D, MYL6, HSPA9, PPP1R12A, RAI14, BIRC2, HSP90AA1, ZBP1, CAPZB, GNG12, FKBP4, GNB2, SPTBN1, NONO, MYO18A, SLC25A5, XIAP, GNB4, SKIC8, CCT5, TNFRSF1A, FADD, HSPA5, BASP1,
VIM, C1QBP, ACTG1, RUVBL1, HNRNPA1, MYL12A, HSP90AB1, TICAM1, AIFM1, PPP1CC, ATAD3A, YWHAE, TUBA3C, TIMM50, ACTN4, GNB1, INPP5K, RPS27, CDC37, SLC25A3
